chloroplast ribosome
Homo sapiens, Harmonizome dataset COMPARTMENTS Text-mining Protein Localization Evidence Scores

A ribosome contained within a chloroplast. (Gene Ontology, GO_0043253)

Set type: cellular component
Association: protein-cellular component associations from automated text-mining of biomedical literature
Measurement: association by text-mining

Genes (52):
- RPL22 (ribosomal protein L22)
- RPL21 (ribosomal protein L21)
- RPL36 (ribosomal protein L36)
- RPL14 (ribosomal protein L14)
- RPS8 (ribosomal protein S8)
- RPL27 (ribosomal protein L27)
- RPS3 (ribosomal protein S3)
- RPS19 (ribosomal protein S19)
- RPL28 (ribosomal protein L28)
- PGP (phosphoglycolate phosphatase)
- RPL12 (ribosomal protein L12)
- ATP5F1E (ATP synthase F1 subunit epsilon)
- RNASEH2A (ribonuclease H2 subunit A)
- CR1 (complement C3b/C4b receptor 1 (Knops blood group))
- PPP1R8 (protein phosphatase 1 regulatory subunit 8)
- UMPS (uridine monophosphate synthetase)
- RPS11 (ribosomal protein S11)
- RPL5 (ribosomal protein L5)
- RPS16 (ribosomal protein S16)
- SRL (sarcalumenin)
- RPL26 (ribosomal protein L26)
- RPL8 (ribosomal protein L8)
- SNRPA (small nuclear ribonucleoprotein polypeptide A)
- GADD45G (growth arrest and DNA damage inducible gamma)
- RPS18P12 (ribosomal protein S18 pseudogene 12)
- RPS18 (ribosomal protein S18)
- RPL29 (ribosomal protein L29)
- RPL10AP3 (ribosomal protein L10a pseudogene 3)
- RPL4 (ribosomal protein L4)
- YME1L1 (YME1 like 1 ATPase)
- RPS14 (ribosomal protein S14)
- CLEC3B (C-type lectin domain family 3 member B)
- RPL10A (ribosomal protein L10a)
- RPL3 (ribosomal protein L3)
- RPL7 (ribosomal protein L7)
- RPS12 (ribosomal protein S12)
- LRBA (LPS responsive beige-like anchor protein)
- RPS2 (ribosomal protein S2)
- DDX21 (DExD-box helicase 21)
- RPL32 (ribosomal protein L32)
- MGAM (maltase-glucoamylase)
- RIPK4 (receptor interacting serine/threonine kinase 4)
- PNPT1 (polyribonucleotide nucleotidyltransferase 1)
- RPL11 (ribosomal protein L11)
- RNASE1 (ribonuclease A family member 1, pancreatic)
- SHMT1 (serine hydroxymethyltransferase 1)
- OTC (ornithine transcarbamylase)
- RACK1 (receptor for activated C kinase 1)
- RPL35 (ribosomal protein L35)
- TYRO3 (TYRO3 protein tyrosine kinase)
- ASCC3 (activating signal cointegrator 1 complex subunit 3)
- EEF1A1 (eukaryotic translation elongation factor 1 alpha 1)
